Organism: Homo sapiens
Source: Harmonizome dataset COSMIC Cell Line Gene Mutation Profiles
Set type: cell line
Association: gene-cell line associations by mutation of gene in cell line
Measurement: gene mutation by data aggregation

Genes (348):
TRIM24, ATCAY, EIF2A, ATXN3, UGT1A1, MORC1, HSP90B1, COL18A1, IL23R, TTN, C4BPB, KMT2C, OR10W1, ZNF878, CD34, ZDHHC14, NCLN, ABCC1, MLN, DSCAML1, PLAAT4, RGS6, ACSBG1, STEAP2, MEP1A,
KDM4B, NEFH, DMTN, KIAA1217, EPHA3, ELAVL2, CTSZ, CRIPAK, DDX25, ECM1, MS4A1, HDC, ITGA9, OPA3, ANGPT1, MAN2A2, DNAH11, SLC22A7, TELO2, MGAT3, FASTKD3, UBR1, WDR33, DENND2D, IQSEC3,
CHPF2, VWDE, PCDH20, ATAD5, GFOD1, KIT, NR4A2, ROBO3, PARPBP, ASAH1, NCKAP1, SAMD1, KIF2A, RAB3GAP2, CXCR2, GALE, HLA-B, RAPGEF5, BEND6, SLC6A19, GPR160, ADAMTSL2, UNC79, ZNF788P, GOLGA2,
IL31RA, ABCA7, ACTRT1, FRG1, ABCG4, TAS2R40, OTUD4, VPS13C, FAM163B, VIPAS39, CTAGE1, KCNA5, DFFA, DIAPH1, SEMA4F, RBBP8, SEPHS1, NCDN, SF3B1, UPF2, AFF1, MYH15, POLQ, TNS3, EGR4,
SNX29, EDC4, PSKH2, PDLIM7, TGS1, LAMA3, ARMC9, KIF15, ZNF585A, OR8B8, IFT46, FILIP1, MYO18B, DRD2, VPS13B, TOPORS, DENND6B, TMEM179B, EIF4H, HMMR, KPNA3, AKAP1, DMD, STAG2, OR2T2,
HLA-C, SLC24A1, NOP14, PCDHGC5, KCND2, TP53BP1, MASTL, P2RX6, LAIR2, ZNF273, TOGARAM1, DCN, GPR149, HERC2, MARK1, TMEM183A, NGFR, ING2, GPRC6A, FHDC1, DBF4B, DUSP5, CREB3L1, MPP2, POU3F4,
SLC12A5, DCDC2, OPN4, AGTPBP1, SDR42E1, OSBPL1A, EXOSC10, HP, GRIN3A, BCHE, CARS2, HIVEP2, PCNT, SULF2, TIMM8B, ZNF432, HMGXB3, TMEM212, KCNA3, SHE, BMP7, MRGPRD, IFI44L, TRAK2, CHST6,
RHO, PTPN13, DYNC1I2, PXDNL, LRFN2, RYR1, CEP350, ONECUT1, ZBTB16, GH1, CHD8, ZNF212, NSD3, EPPK1, TLE6, ZNF615, PRR13, PMEPA1, UNC119, CUBN, OTOL1, DPH7, ZNF680, ARHGEF18, MXRA5,
JPH3, ST7, SH3GLB1, LCTL, ASPM, LRP6, NGF, PLCL1, ADGRL3, ANKRD28, DHX16, PSG6, PES1, LRRC32, CYLC2, SREBF2, MAGEB6, ZNF567, KLHL40, IQGAP3, ANKRD62, ITGA5, ARK2C, NR6A1, TRIO,
MUC16, AKR1C3, ATP10B, GPAT3, ROBO2, SPHK2, CABIN1, ZNF568, PCDHB14, TGM6, NAXD, PKHD1L1, POTEF, ARHGAP30, VAPA, MYH7B, PPME1, P2RY6, LRRC37B, ZNF292, SENP6, SCNN1A, DIP2B, OR8H3, SPATA31A6,
IMPA1, DEFA3, MYB, A2ML1, SYT6, SLX4, SPTA1, COL14A1, CATSPERT, TNRC6C, MTMR14, ZNF18, APOBEC3F, UNC13D, TMSB10, PLA2G4C, CGAS, KIAA1671, ANO3, CDH12, TM7SF2, SMR3B, TGFA, KANK1, CDC42BPB,
DSG2, LRP4, ANXA4, CCDC62, TAOK2, GLI3, FLCN, PARD3, MANEAL, CDRT4, PRRC2A, FIGNL1, ZNF730, B4GALNT1, TXNRD2, WASHC5, YIF1A, PKP4, LRRN3, FAM219B, TMEM87B, UNC80, TBC1D15, UGT1A10, SPEG,
VWF, NFASC, NEUROD2, ZBTB7C, PLEKHA4, ARHGAP9, LLGL1, SLCO4C1, ARID1B, PPP1R14A, PROK1, FSIP2, DNAJC5, CDH11, PPL, PALMD, LRFN5, EIF2AK3, SIMC1, DGKZ, ICOSLG, DNAJC7, ADCYAP1R1, CACNA1G, SULT1C3,
CLIC5, TRRAP, RGPD1, FGD5, AHNAK2, EMX2, RELN, CNTN2, NBEAL2, MYT1L, ADAMTS9, NPHP4, COL7A1, ENO2, SART3, IFT172, ITGB4, IPCEF1, DNAH17, CLMN, TP53, ATP6V1C1, FGFRL1

Gene list: RH-1
Human rhabdomyosarcoma cell line. (BRENDA Tissue and Enzyme Source Ontology, BTO_0005378)
